Organism: Bos taurus
Source: Gene Ontology annotations
Aspect: biological process
Evidence codes: IBA biological aspect of ancestor; IEA electronic annotation; ISS sequence or structural similarity

Genes annotated directly (5):
- FRAT1 (FRAT regulator of WNT signaling pathway 1): involved in, IEA
- GSK3B (glycogen synthase kinase 3 beta): involved in, IEA
- PTPN14 (protein tyrosine phosphatase non-receptor type 14): involved in, IEA
- SIRT7 (sirtuin 7): involved in, ISS
- UHMK1 (U2AF homology motif kinase 1): involved in, IBA; IEA

Further genes annotated to more specific terms (11):
- BAG3 (BAG cochaperone 3)
- BARD1 (BRCA1 associated RING domain 1)
- CAMK1 (calcium/calmodulin dependent protein kinase I)
- FAM76B (family with sequence similarity 76 member B)
- MLLT6 (MLLT6, PHD finger containing)
- PARK7 (Parkinsonism associated deglycase)
- RBM22 (RNA binding motif protein 22)
- SFN (stratifin)
- SIRT6 (sirtuin 6)
- XPO4 (exportin 4)
- YWHAE (tyrosine 3-monooxygenase/tryptophan 5-monooxygenase activation protein epsilon)

GO term: regulation of protein export from nucleus
Any process that modulates the frequency, rate or extent of the directed movement of proteins from the nucleus to the cytoplasm.
Identifier: GO:0046825
Synonyms: regulation of protein export from cell nucleus; regulation of protein export out of nucleus; regulation of protein transport from nucleus to cytoplasm; regulation of protein-nucleus export
Parent terms: is a regulation of intracellular protein transport; is a regulation of nucleocytoplasmic transport
Regulates: regulates protein export from nucleus
Child terms with annotated genes: negative regulation of protein export from nucleus (3); positive regulation of protein export from nucleus (8)
